Organism: Bos taurus
Source: Gene Ontology annotations
Aspect: biological process
Evidence codes: IEA electronic annotation

Genes annotated directly (3):
- NIPBL (NIPBL cohesin loading factor): involved in, IEA
- COL5A2 (collagen type V alpha 2 chain): involved in, IEA
- COL5A1 (collagen type V alpha 1 chain): involved in, IEA

Further genes annotated to more specific terms (46):
- ATF4 (activating transcription factor 4)
- C5H12orf57 (chromosome 5 C12orf57 homolog)
- CALB1 (calbindin 1)
- CRB1 (crumbs cell polarity complex component 1)
- CRB2 (crumbs cell polarity complex component 2)
- DLL1 (delta like canonical Notch ligand 1)
- DZANK1 (double zinc ribbon and ankyrin repeat domains 1)
- EFEMP1 (EGF containing fibulin extracellular matrix protein 1)
- FBN2 (fibrillin 2)
- FOXE3 (forkhead box E3)
- FOXF2 (forkhead box F2)
- FOXL2 (forkhead box L2)
- FZD5 (frizzled class receptor 5)
- HIPK2 (homeodomain interacting protein kinase 2)
- LCTL (lactase like)
- LRP5 (LDL receptor related protein 5)
- MEGF11 (multiple EGF like domains 11)
- MFAP2 (microfibril associated protein 2)
- MFAP5 (microfibril associated protein 5)
- NRL (neural retina leucine zipper)
- PHACTR4 (phosphatase and actin regulator 4)
- PITX3 (paired like homeodomain 3)
- PROM1 (prominin 1)
- PROX1 (prospero homeobox 1)
- PROX2 (prospero homeobox 2)
- PTF1A (pancreas associated transcription factor 1a)
- PTPRM (protein tyrosine phosphatase receptor type M)
- RORB (RAR related orphan receptor B)
- RP1 (RP1 axonemal microtubule associated)
- RS1 (retinoschisin 1)
- SAMD7 (sterile alpha motif domain containing 7)
- SDK2 (sidekick cell adhesion molecule 2)
- SIX3 (SIX homeobox 3)
- SOX11 (SRY-box transcription factor 11)
- SOX12 (SRY-box transcription factor 12)
- STAT3 (signal transducer and activator of transcription 3)
- STRA6 (signaling receptor and transporter of retinol STRA6)
- TBX2 (T-box transcription factor 2)
- TDRD7 (tudor domain containing 7)
- TENM3 (teneurin transmembrane protein 3)
- TFAP2A (transcription factor AP-2 alpha)
- TH (tyrosine hydroxylase)
- THY1 (Thy-1 cell surface antigen)
- TSPAN12 (tetraspanin 12)
- TWIST1 (twist family bHLH transcription factor 1)
- ZHX2 (zinc fingers and homeoboxes 2)

GO term: eye morphogenesis
The process in which the anatomical structures of the eye are generated and organized.
Identifier: GO:0048592
Parent terms: is a sensory organ morphogenesis; part of eye development
Child terms with annotated genes: eye photoreceptor cell differentiation (11); embryonic eye morphogenesis (16); post-embryonic eye morphogenesis (1); camera-type eye morphogenesis (39)
